microRNA set: TM9SF4
Species: Homo sapiens
Database: miEAA, NPInter mature

microRNAs (12):
hsa-miR-1226-3p, hsa-miR-548s, hsa-miR-1271-5p, hsa-miR-942-5p, hsa-miR-96-3p, hsa-miR-2276-3p, hsa-miR-3120-3p, hsa-miR-193b-3p, hsa-miR-499a-3p, hsa-miR-181b-5p, hsa-miR-1206, hsa-miR-543
